microRNA set: TM2D2
Species: Homo sapiens
Database: miEAA, NPInter precursor

microRNAs (2):
hsa-mir-181c, hsa-mir-181d
